Organism: Mus musculus
Source: singleCellBase
Tissue: NA

Markers, PMID 32451497 (1):
- S100a9 (S100 calcium binding protein A9 (calgranulin B))

Markers, PMID 33301708 (6):
Arg1, Clec4d, Fn1, Itgam, Prdx1, Spp1

Markers, PMID 32169218 (3):
Adgre1, Itgax, Lyz2

Markers, PMID 32640238 (1):
Cxcl9

Markers, PMID 32640238 (1):
Cd38

Cell type: Myeloid cells, NA
Subtypes: Myeloid-derived suppressor cells (mdsc); CD45 cells
Papers: Common germline variants of the Human APOE gene modulate melanoma progression and survival | Obesity Shapes Metabolism in the Tumor Microenvironment to Suppress Anti-Tumor Immunity | Tumor-Derived Retinoic Acid Regulates Intratumoral Monocyte Differentiation to Promote Immune Suppression | Baseline Frequency of Inflammatory Cxcl9-Expressing Tumor-Associated Macrophagess Predicts Response to Avelumab Treatment
